Set: centriole
Species: Homo sapiens
Database: Harmonizome dataset COMPARTMENTS Curated Protein Localization Evidence Scores
Description: A cellular organelle, found close to the nucleus in many eukaryotic cells, consisting of a small cylinder with microtubular walls, 300-500 nm long and 150-250 nm in diameter. It contains nine short, parallel, peripheral microtubular fibrils, each fibril consisting of one complete microtubule fused to two incomplete microtubules. Cells usually have two centrioles, lying at right angles to each other. At division, each pair of centrioles generates another pair and the twin pairs form the pole of the mitotic spindle. (Gene Ontology, GO_0005814)
Set type: cellular component
Association: protein-cellular component associations by integrating evidence from manual literature curation
Measurement: association by literature curation

Genes (67):
- CEP162 (centrosomal protein 162)
- OFD1 (OFD1 centriole and centriolar satellite protein)
- SIRT2 (sirtuin 2)
- CEP19 (centrosomal protein 19)
- BIRC5 (baculoviral IAP repeat containing 5)
- PLK4 (polo like kinase 4)
- PLK2 (polo like kinase 2)
- KIF24 (kinesin family member 24)
- CPAP (centrosome assembly and centriole elongation protein)
- CEP41 (centrosomal protein 41)
- SCLT1 (sodium channel and clathrin linker 1)
- CFAP20 (cilia and flagella associated protein 20)
- SPICE1 (spindle and centriole associated protein 1)
- CETN2 (centrin 2)
- TUBGCP3 (tubulin gamma complex component 3)
- CEP164 (centrosomal protein 164)
- CEP83 (centrosomal protein 83)
- CEP89 (centrosomal protein 89)
- CCHCR1 (coiled-coil alpha-helical rod protein 1)
- CEP131 (centrosomal protein 131)
- C2CD3 (C2 domain containing 3 centriole elongation regulator)
- CCDC92 (coiled-coil domain containing 92)
- CEP104 (centrosomal protein 104)
- CETN1 (centrin 1)
- SASS6 (SAS-6 centriolar assembly protein)
- CCNF (cyclin F)
- CCSAP (centriole, cilia and spindle associated protein)
- CEP135 (centrosomal protein 135)
- POC1A (POC1 centriolar protein A)
- ODF2 (outer dense fiber of sperm tails 2)
- CNTLN (centlein)
- FBF1 (Fas binding factor 1)
- CEP128 (centrosomal protein 128)
- CEP250 (centrosomal protein 250)
- MPHOSPH9 (M-phase phosphoprotein 9)
- CCP110 (centriolar coiled-coil protein 110)
- SDCCAG8 (SHH signaling and ciliogenesis regulator SDCCAG8)
- TSKS (testis specific serine kinase substrate)
- CEP170 (centrosomal protein 170)
- POC1B (POC1 centriolar protein B)
- PLA2G3 (phospholipase A2 group III)
- PCNT (pericentrin)
- CCDC78 (coiled-coil domain containing 78)
- STARD9 (StAR related lipid transfer domain containing 9)
- CEP76 (centrosomal protein 76)
- IFT88 (intraflagellar transport 88)
- HSPA6 (heat shock protein family A (Hsp70) member 6)
- BBS4 (Bardet-Biedl syndrome 4)
- DYNC2I2 (dynein 2 intermediate chain 2)
- HSPA1A (heat shock protein family A (Hsp70) member 1A)
- TUBD1 (tubulin delta 1)
- AHI1 (Abelson helper integration site 1)
- TOPORS (TOP1 binding arginine/serine rich protein, E3 ubiquitin ligase)
- CNTROB (centrobin, centriole duplication and spindle assembly protein)
- HSPA1B (heat shock protein family A (Hsp70) member 1B)
- CROCC (ciliary rootlet coiled-coil, rootletin)
- CEP63 (centrosomal protein 63)
- CETN3 (centrin 3)
- IFT52 (intraflagellar transport 52)
- NEDD1 (NEDD1 gamma-tubulin ring complex targeting factor)
- NIN (ninein)
- IFT20 (intraflagellar transport 20)
- TUBG1 (tubulin gamma 1)
- MKS1 (MKS transition zone complex subunit 1)
- TTBK2 (tau tubulin kinase 2)
- TSSK2 (testis specific serine kinase 2)
- RP2 (RP2 activator of ARL3 GTPase)
